Organism: Homo sapiens
Source: Enrichr library Virus-Host PPI P-HIPSTer 2020
Set type: human proteins that interact, or are predicted to interact, with a virus or viral protein
Resource: http://phipster.org/

Genes (46):
APP, C4BPA, VHL, CFHR5, YWHAH, GRB2, SRC, ELAVL1, NOTCH1, STAT1, MASP2, CFH, B2M, YWHAG, CD55, FN1, C2, SFN, ICAM1, CD46, FBLN7, CR2, SUSD4, C1S, NPM1,
CFB, SVEP1, APOH, EP300, SRPX, CSMD3, SEZ6L2, YWHAE, YWHAQ, CD8A, YWHAB, SELP, CSMD1, SEZ6L, SELE, CFHR4, YWHAZ, C1R, SELL, CSMD2, STAT3

Set: Echovirus E15 VP2
